Organism: Homo sapiens
Source: Probes & Drugs

Targets (9):
- MEN1 (menin 1): biochemical pActivity 4.4
- CYP3A4 (cytochrome P450 family 3 subfamily A member 4): biochemical pActivity 5.5
- HSD17B10 (hydroxysteroid 17-beta dehydrogenase 10): biochemical pActivity 4.4
- CYP2C9 (cytochrome P450 family 2 subfamily C member 9): biochemical pActivity 5.85
- KMT2A (lysine methyltransferase 2A): biochemical pActivity 4.4
- RECQL (RecQ like helicase): biochemical pActivity 4.75
- CYP2C19 (cytochrome P450 family 2 subfamily C member 19): biochemical pActivity 5.85
- PKM (pyruvate kinase M1/2): biochemical pActivity 5.0
- CYP1A2 (cytochrome P450 family 1 subfamily A member 2): biochemical pActivity 6.0

Compound: WAY-646391
